microRNA set: P02757 O antigen biosynthesis
Species: Mus musculus
Database: miEAA, miRWalk Pathways mature

microRNAs (1):
- mmu-miR-425-5p
